guanine deaminase activity (GO:0008892)
Mus musculus, miEAA, GO Annotations indirect mature

microRNAs (9):
- mmu-miR-188-3p
- mmu-miR-1894-5p
- mmu-miR-207
- mmu-miR-290a-5p
- mmu-miR-292a-5p
- mmu-miR-3057-3p
- mmu-miR-324-3p
- mmu-miR-692
- mmu-miR-712-5p
